Organism: Mus musculus
Source: MSigDB 2026.2.Mm, Mammalian Phenotype Ontology

Members (12):
Vangl2 Jag2 Pcdh15 Cdh23 Nr2f1 Ptk7 Fgfr1 Ush1c Ptprq Myo6 Myo7a Sec24b

Set: MP_ABNORMAL_ORIENTATION_OF_INNER_HAIR_CELL_STEREOCILIARY_BUNDLES
misorientation or rotation of inner hair cell (IHC) stereociliary bundles, resulting in defective planar cell polarity of the inner ear sensory epithelium
Exact source: MP:0004492
